Organism: Homo sapiens
Source: DISEASES (Jensen lab), knowledge channel; confidence from 1 to 5

Genes annotated directly (1):
- LHCGR (luteinizing hormone/choriogonadotropin receptor): confidence 5, MedlinePlus

Term: familial male-limited precocious puberty
An endocrine system disease characterized by onset in early childhood of accelerated growth, early development of secondary sexual characteristics, and reduced adult height in males only that has material basis in heterozygous mutation in the LHCGR gene on chromosome 2p16.3.
Identifier: DOID:0111545
Synonyms: familial gonadotrophin-independent sexual precocity; familial gonadotropin-independent male-limited sexual precocity; familial gonadotropin-independent sexual precocity; familial precocious puberty; familial testotoxicosis; FMPP
Parent terms: is a autosomal dominant disease; is a Precocious Puberty
